microRNA set: NONHSAG024114
Species: Homo sapiens
Database: miEAA, NPInter mature

microRNAs (36):
- hsa-miR-20b-3p
- hsa-miR-129-5p
- hsa-miR-25-3p
- hsa-miR-142-3p
- hsa-miR-92b-3p
- hsa-miR-363-5p
- hsa-miR-106b-3p
- hsa-miR-369-3p
- hsa-miR-103a-2-5p
- hsa-miR-590-3p
- hsa-miR-410-3p
- hsa-miR-378f
- hsa-miR-539-3p
- hsa-miR-186-3p
- hsa-miR-18a-3p
- hsa-miR-494-3p
- hsa-miR-422a
- hsa-miR-92a-1-5p
- hsa-miR-6835-3p
- hsa-miR-367-3p
- hsa-miR-378d
- hsa-miR-378e
- hsa-miR-455-3p
- hsa-miR-487a-3p
- hsa-miR-19b-1-5p
- hsa-miR-378i
- hsa-miR-378h
- hsa-miR-18b-5p
- hsa-miR-340-5p
- hsa-miR-378b
- hsa-miR-151a-3p
- hsa-miR-378c
- hsa-miR-4735-5p
- hsa-miR-154-3p
- hsa-miR-5590-3p
- hsa-miR-378a-5p
